Organism: Saccharomyces cerevisiae S288C
Source: Alliance of Genome Resources disease annotations
Evidence codes: IEA electronic annotation

Associated genes (1):
- YHP1 (Yhp1p): implicated via orthology, IEA based on ARX (Hsa)

Disease: developmental and epileptic encephalopathy 1
A developmental and epileptic encephalopathy characterized by X-linked recessive inheritance of frequent tonic seizures or spasms beginning in infancy that has material basis in mutation in the ARX gene on chromosome Xp21.
Identifier: DOID:0080468
Synonyms: DEE1; early infantile epileptic encephalopathy 1; EIEE1; infantile epileptic-dyskinetic encephalopathy; ISSX1; X-linked infantile spasms
Parent terms: is a early infantile epileptic encephalopathy; is a X-linked recessive disease; is a developmental and epileptic encephalopathy
